Organism: Homo sapiens
Source: Enrichr library Rare Diseases GeneRIF ARCHS4 Predictions
Set type: genes associated with a disease
Resource: https://www.ncbi.nlm.nih.gov/gene/about-generif

Genes (200):
TBC1D2B, SF1, BLTP2, TM9SF3, ANXA11, EML3, TEP1, SMG5, ANKRD52, SLC16A3, STT3B, UBP1, ZC3H7B, CTDSP2, SNTB1, SYMPK, CNOT1, TMEM123, CIC, MGAT1, DHX38, MYO9B, CARM1, RAB35, CTDSP1,
MLEC, ERGIC1, ACSL4, INTS1, CMTR1, AHSG, CALR, GAA, HNRNPUL2, IGF2R, HTT, SLC39A14, PPP1R9B, SLC39A7, INPPL1, KDM2A, TRIM25, SLC12A4, PCNX3, GAK, POM121, TPCN1, NOP9, TAOK2, SDF4,
SEC24C, ATXN7L3, DDX42, SZRD1, UBTF, ARHGEF2, DCAF15, MYH9, TGOLN2, NACC1, ATXN1L, NOMO1, CCAR2, UBE2Z, IL13RA1, TRRAP, ITIH2, PTBP1, MCL1, EHBP1L1, PRKCSH, RPS6KA4, HNRNPUL1, ADIPOR2, FURIN,
PARP4, FAM168B, PRPF8, PRRC2A, WDR1, TLN1, GCN1, FBRS, PKN1, SH3BP1, APH1A, RRBP1, PACSIN2, SEPTIN9, USP19, KDM5C, HNRNPL, TTC7A, ZDHHC5, DIDO1, SUPT6H, ABCC1, UGGT1, FAM120A, FLII,
ARFGAP1, STAT6, ZFP91, ASXL1, SBNO2, TRAPPC10, P4HB, SEC16A, SNRNP200, DIAPH1, LENG8, CPSF1, GRK2, USP7, ILRUN, CHPF2, ISY1-RAB43, SURF4, GLUD1, REXO1, LASP1, ACTN4, PTPN23, MINK1, NUCB1,
BAG6, HDGF, SBF1, ERF, MOGS, KHNYN, SCAF1, GANAB, KLF13, MGAT4B, SLC38A2, A2M, ATRN, CERS2, CHMP4B, RAPGEF1, RUSF1, LRRC59, ARFGEF2, PIEZO1, SLC4A2, TYK2, FOSL2, U2AF2, KLF16,
HDLBP, ACIN1, NOMO2, LAMP1, TATDN2, AKT1, NFE2L1, TRIP12, ARAP1, PLXNB2, ESYT2, TJP2, UPF1, PBX2, SRRM2, XAB2, ARHGEF18, RAD23B, PPP6R1, PHRF1, FLNA, CABIN1, ZNF592, SRCAP, ELF4,
WDR81, RPS6KA3, OGFR, NUP210, ANAPC2, TGFB1, LRP5, SP1, MAPKAPK2, MAN2B1, TMEM63B, SMCR8, TM9SF4, DNM2, UBR4, TMEM259, ATXN2L, SUN2, ACTR2, SEC61A1, SKIC2, CPSF7, EIF4G1, TMEM127, BAZ2A

Gene set: Mungan syndrome
